# CTP salvage

Organism: Escherichia coli K-12
Source: Gene Ontology annotations
Aspect: biological process
Evidence codes: IEA electronic annotation

Any process which produces cytidine 5'-triphosphate (CTP) from derivatives of it, without de novo synthesis.

Genes annotated directly (1):
- udk (uridine/cytidine kinase): involved in, IEA

Identifier: GO:0044211
Synonyms: CTP biosynthetic process via salvage pathway; cytidine 5'-triphosphate salvage
Parent terms: is a CTP biosynthetic process; is a pyrimidine ribonucleotide salvage
